Organism: Homo sapiens
Source: Rat Genome Database disease ontology annotations
Evidence codes: IAGP association of genotype and phenotype

Genes annotated directly (4):
- COL2A1 (collagen type II alpha 1 chain): IAGP from ClinVar PMID:25741868
- PEX7 (peroxisomal biogenesis factor 7): IAGP from ClinVar PMID:25741868
- RPL13 (ribosomal protein L13): IAGP from ClinVar PMID:23956136
- TRPV4 (transient receptor potential cation channel subfamily V member 4): IAGP from ClinVar PMID:19232556

Further genes annotated to more specific terms (2):
PRG4, TBX4

Disease: Coxa Vara
Hip deformity in which the femoral neck leans forward resulting in a decrease in the angle between femoral neck and its shaft. It may be congenital often syndromic, acquired, or developmental.
Identifier: DOID:9005226
Synonyms: Acquired Coxa Vara; Acquired Coxa Varas; Acquired Coxa Varus; Congenital Coxa Vara; Congenital Coxa Varas; Congenital Coxa Varus
Parent terms: is a Bone Anteversion
Child terms with annotated genes: camptodactyly-arthropathy-coxa vara-pericarditis syndrome (1); ischiocoxopodopatellar syndrome (1)
